Gene set: TNFRSF9
Species: Homo sapiens
Database: Harmonizome dataset Pathway Commons Protein-Protein Interactions
Description: tumor necrosis factor receptor superfamily, member 9. The protein encoded by this gene is a member of the TNF-receptor superfamily. This receptor contributes to the clonal expansion, survival, and development of T cells. It can also induce proliferation in peripheral monocytes, enhance T cell apoptosis induced by TCR/CD3 triggered activation, and regulate CD28 co-stimulation to promote Th1 cell responses. The expression of this receptor is induced by lymphocyte activation. TRAF adaptor proteins have been shown to bind to this receptor and transduce the signals leading to activation of NF-kappaB. [provided by RefSeq, Jul 2008] (NCBI Entrez Gene Database, 3604)
Link: http://www.ncbi.nlm.nih.gov/gene/3604
Set type: interacting protein
Association: protein-protein associations from low-throughput or high-throughput protein-protein interaction data
Measurement: association by data aggregation

Genes (9):
- LRR1 (leucine rich repeat protein 1)
- TNFRSF4 (TNF receptor superfamily member 4)
- TNFSF9 (TNF superfamily member 9)
- TRAF1 (TNF receptor associated factor 1)
- TRAF2 (TNF receptor associated factor 2)
- TRAF3 (TNF receptor associated factor 3)
- TRAF4 (TNF receptor associated factor 4)
- TRAF5 (TNF receptor associated factor 5)
- UBC (ubiquitin C)
